MNT (MAX network transcriptional repressor)
Homo sapiens, ChEA3, Enrichr query co-occurrence library

Content: the 300 genes that most often appear with the factor in gene lists submitted for enrichment analysis

Co-occurring genes (298):
BHLHE40, KDM6B, NCOA3, JUNB, PXDN, DDIT4, EGR1, HOOK2, KLF6, FOS, MEF2D, ZFP36L1, PGAP3, HHAT, FOXO3, MYC, FOSL2, CDKN1A, IRF2BP2, DUSP12, CTDSP2, BTG2, ZFP36L2, NCOR2, JUN,
RNF44, TRAF3, IRS2, MIDN, RARA, NFIC, KLF9, KLF13, JUND, BCL6, ZMIZ1, GADD45B, CIC, TXNIP, MXI1, KLF10, ZBTB7A, SMAD7, ARID1A, ZFP36, LONP1, JARID2, ARID5B, GATD3, KLF4,
CITED2, ZFHX3, TRIB1, TNRC18, TRIM8, DUSP6, ITM2C, BTG1, RUNX1, SMAD3, MKNK2, NDRG1, NFIX, FASN, GSE1, RNASE12, SOX4, ULK1, SIK1, ATXN1, MRTFA, VEGFA, RERE, LRIG1, SOCS3,
TGIF1, MYH9, BCL9L, SRCAP, CEBPB, MCL1, SREBF1, ID3, IRF2BPL, BCL3, NR4A2, LDLR, DDR2, ATF3, IER2, SGK1, PLEC, SLC2A1, IRF1, NR1D1, ID2, AURKB, HOOK1, GDF15, PFKFB3,
POLR1G, TTYH3, TLE3, NR4A1, PNRC1, RHOB, FOSB, HIVEP2, ABCA1, KLHL24, IGF1R, NFKBIA, DUSP5, NFIA, CEBPD, PHF12, ARID3A, SLC7A5, UBALD1, CBX4, FOXK1, AHNAK, BBC3, PDPK1, NFIL3,
ACTB, CDKN1B, MAFF, SLC43A2, MXD4, BRD2, THBS1, SLC38A2, SPEN, AHDC1, GADD45A, DUSP4, DPYSL2, KMT2B, C1D, NR3C1, BAZ2A, PIM3, CD44, ETF1, SQSTM1, PIK3R1, CHD7, ARRDC3, RREB1,
FEM1C, TOB1, SH3PXD2A, UBTF, ZMYND8, CSRNP1, CCND1, PTMA, MELTF, CIRBP, RXRA, FTH1, PRKCSH, NFE2L1, RGS2, PKM, YWHAZ, FOXP1, FSCN1, TSC22D1, AGO2, POLR2A, BCL2L11, TSC22D3, DLGAP4,
CELSR1, WSB1, CXXC5, NFAT5, MBD6, EGR3, SMIM29, PPARD, KLF16, ETS1, ZC3H4, FLNB, KLF3, PKN1, ZBTB4, THRA, KLF7, NFIB, UBC, PHLDA1, COLEC11, ANKRD11, SP1, ERRFI1, TNRC6B,
INSIG1, TCF7L2, EFNB2, CHD2, TPM1, ETS2, ID1, EPAS1, NOTCH1, PPP1R15A, EIF1, ZBTB20, PDCD4, KDM5B, FOXO1, MARCKS, SETD1B, RALGDS, PLPPR3, TNS3, NEAT1, HNRNPU, SDC4, SPRED2, RCC2,
DDIT3, SEMA4B, STAT1, VPS37B, EGR2, CHD6, CPEB4, EP300, GNPDA1, HMGA1, SESN2, MYO1E, PTEN, DNPEP, MALAT1, EPHA2, MARCKSL1, NAB2, GSN, HSPA8, MAFB, FBRS, HMOX1, ANKRD52, PRNP,
LMNA, LASP1, MAX, MXD1, IFFO2, MAP3K1, ST3GAL1, ABR, CCND2, MAP1LC3B, MLLT6, HDAC4, ITPKB, HECA, MAFK, GABARAPL1, MAFG, SREBF2, STAT3, WASF2, HIVEP1, CTDSP1, YPEL2, JUP, ACTG1,
ENC1, EHD1, NFKB2, FURIN, TEF, CUX1, PLXND1, PPP1R9B, SOX9, TRIO, BCL2L1, PTP4A3, IER5, TCF7L1, GRN, SLC16A3, CMIP, DHRS3, MAZ, DLEC1, FANCA, ZC3H12A, KLF2
